GO term: CD40 receptor binding
Species: Danio rerio
Database: Gene Ontology annotations
Description: Binding to CD40, a receptor found on the surface of all B-lymphocytes.
Identifier: GO:0005174
Parent terms: is a tumor necrosis factor receptor superfamily binding
Aspect: molecular function
Evidence codes: IDA direct assay

Genes annotated directly (1):
- cd40lg (CD40 ligand): enables, IDA PMID:19494299
